microRNA set: NONMMUG031829
Species: Mus musculus
Database: miEAA, NPInter mature

microRNAs (4):
- mmu-miR-130b-3p
- mmu-miR-301a-3p
- mmu-miR-301b-3p
- mmu-miR-6389
